# methionine-tRNA ligase activity

Organism: Canis lupus familiaris
Source: Gene Ontology annotations
Aspect: molecular function
Evidence codes: IBA biological aspect of ancestor; IEA electronic annotation

Catalysis of the reaction: ATP + L-methionine + tRNA(Met) = AMP + diphosphate + L-methionyl-tRNA(Met).

Genes annotated directly (2):
- MARS1 (methionyl-tRNA synthetase 1): enables, IEA; IBA
- MARS2 (methionyl-tRNA synthetase 2, mitochondrial): enables, IEA; IBA

Identifier: GO:0004825
Synonyms: methionyl-tRNA synthetase activity
Parent terms: is a aminoacyl-tRNA ligase activity
